topoisomerase
Homo sapiens, Harmonizome dataset GeneRIF Biological Term Annotations

Set type: biological term
Association: gene-biological term associations from literature-supported statements describing functions of genes
Measurement: association by literature curation

Genes (78):
- CLK4 (CDC like kinase 4)
- CDKN1A (cyclin dependent kinase inhibitor 1A)
- BID (BH3 interacting domain death agonist)
- NOS3 (nitric oxide synthase 3)
- PIN1 (peptidylprolyl cis/trans isomerase, NIMA-interacting 1)
- ATM (ATM serine/threonine kinase)
- TOP2B (DNA topoisomerase II beta)
- NFYB (nuclear transcription factor Y subunit beta)
- RARA (retinoic acid receptor alpha)
- TOP2A (DNA topoisomerase II alpha)
- TOP1MT (DNA topoisomerase I mitochondrial)
- AURKA (aurora kinase A)
- SUMO1 (small ubiquitin like modifier 1)
- HSP90AA1 (heat shock protein 90 alpha family class A member 1)
- BLM (BLM RecQ like helicase)
- MKI67 (marker of proliferation Ki-67)
- TOP3B (DNA topoisomerase III beta)
- MAPK3 (mitogen-activated protein kinase 3)
- SP1 (Sp1 transcription factor)
- NUCLEOLIN (nucleolin multifunctional protein)
- KRT18 (keratin 18)
- EVL (Enah/Vasp-like)
- CLK3 (CDC like kinase 3)
- WEE1 (WEE1 G2 checkpoint kinase)
- PRKCD (protein kinase C delta)
- CLSPN (claspin)
- RAD51 (RAD51 recombinase)
- RAD50 (RAD50 double strand break repair protein)
- CHEK1 (checkpoint kinase 1)
- AURKB (aurora kinase B)
- TDP1 (tyrosyl-DNA phosphodiesterase 1)
- HNRNPU (heterogeneous nuclear ribonucleoprotein U)
- RMI1 (RecQ mediated genome instability 1)
- CSNK1E (casein kinase 1 epsilon)
- PLK1 (polo like kinase 1)
- TOP3A (DNA topoisomerase III alpha)
- TNFSF10 (TNF superfamily member 10)
- TOPBP1 (DNA topoisomerase II binding protein 1)
- CASP2 (caspase 2)
- ATR (ATR checkpoint kinase)
- CSNK2A1 (casein kinase 2 alpha 1)
- SRSF1 (serine and arginine rich splicing factor 1)
- TDP2 (tyrosyl-DNA phosphodiesterase 2)
- SETMAR (SET and mariner transposase domain methyltransferase)
- PARP2 (poly(ADP-ribose) polymerase 2)
- HIF1A (hypoxia inducible factor 1 subunit alpha)
- WRN (WRN RecQ like helicase)
- SMC6 (structural maintenance of chromosomes 6)
- PARP1 (poly(ADP-ribose) polymerase 1)
- PLK3 (polo like kinase 3)
- TP53 (tumor protein p53)
- ABCG2 (ATP binding cassette subfamily G member 2 (JR blood group))
- PRKCZ (protein kinase C zeta)
- MIR485 (microRNA 485)
- IL17A (interleukin 17A)
- CCR7 (C-C motif chemokine receptor 7)
- TOP1 (DNA topoisomerase I)
- BRCA1 (BRCA1 DNA repair associated)
- CLK2 (CDC like kinase 2)
- HSPA5 (heat shock protein family A (Hsp70) member 5)
- ERBB2 (erb-b2 receptor tyrosine kinase 2)
- TIMP1 (TIMP metallopeptidase inhibitor 1)
- CDKN2A (cyclin dependent kinase inhibitor 2A)
- NFKB1 (nuclear factor kappa B subunit 1)
- F3 (coagulation factor III, tissue factor)
- CLK1 (CDC like kinase 1)
- ERCC6L (ERCC excision repair 6 like DNA helicase)
- KMT2A (lysine methyltransferase 2A)
- NBN (nibrin)
- GLI1 (GLI family zinc finger 1)
- TOPORS (TOP1 binding arginine/serine rich protein, E3 ubiquitin ligase)
- H2AX (H2A.X variant histone)
- BRCA2 (BRCA2 DNA repair associated)
- PIAS4 (protein inhibitor of activated STAT 4)
- MIR142 (microRNA 142)
- SMC5 (structural maintenance of chromosomes 5)
- RECQL (RecQ like helicase)
- MRE11 (MRE11 double strand break repair nuclease)
